Organism: Homo sapiens
Source: Harmonizome dataset GO Biological Process Annotations
Set type: biological process
Association: gene-biological process associations from curated gene annotations
Measurement: association by literature curation

Genes (8):
- SERPING1 (serpin family G member 1)
- C4BPB (complement component 4 binding protein beta)
- CD46 (CD46 molecule)
- CD55 (CD55 molecule (Cromer blood group))
- C4BPA (complement component 4 binding protein alpha)
- A2M (alpha-2-macroglobulin)
- CR1 (complement C3b/C4b receptor 1 (Knops blood group))
- CD59 (CD59 molecule (CD59 blood group))

Set: negative regulation of protein activation cascade
Any process that stops, prevents or reduces the frequency, rate or extent of protein activation cascade. (Gene Ontology, GO_2000258)
Link: http://amigo.geneontology.org/amigo/term/GO:2000258
